Reproduction R-HSA-1474165
Homo sapiens, Enrichr library Reactome 2022

Set type: genes taking part in a curated pathway
Resource: https://reactome.org/download-data

Genes (113):
- SYNE1 (spectrin repeat containing nuclear envelope protein 1)
- SMC3 (structural maintenance of chromosomes 3)
- SMC1A (structural maintenance of chromosomes 1A)
- POLR1B (RNA polymerase I subunit B)
- PRDM9 (PR/SET domain 9)
- MLH1 (mutL homolog 1)
- CDK2 (cyclin dependent kinase 2)
- RAD51C (RAD51 paralog C)
- ATM (ATM serine/threonine kinase)
- RBBP8 (RB binding protein 8, endonuclease)
- TEX12 (testis expressed 12)
- PMEPA1 (prostate transmembrane protein, androgen induced 1)
- H3-4 (H3.4 histone, cluster member)
- H2BC9 (H2B clustered histone 9)
- IZUMO4 (IZUMO family member 4)
- HSPA2 (heat shock protein family A (Hsp70) member 2)
- SYCP1 (synaptonemal complex protein 1)
- SUN1 (Sad1 and UNC84 domain containing 1)
- FKBP6 (FKBP prolyl isomerase family member 6 (inactive))
- DIDO1 (death inducer-obliterator 1)
- H2BC5 (H2B clustered histone 5)
- H3C13 (H3 clustered histone 13)
- CATSPERG (catsper channel auxiliary subunit gamma)
- UBE2I (ubiquitin conjugating enzyme E2 I)
- CDK4 (cyclin dependent kinase 4)
- ACR (acrosin)
- STAG3 (STAG3 cohesin complex component)
- H2AB1 (H2A.B variant histone 1)
- CATSPER3 (cation channel sperm associated 3)
- H4C15 (H4 clustered histone 15)
- H2AC6 (H2A clustered histone 6)
- TERF1 (telomeric repeat binding factor 1)
- MLH3 (mutL homolog 3)
- MRE11 (MRE11 double strand break repair nuclease)
- SYCE1 (synaptonemal complex central element protein 1)
- H2BC13 (H2B clustered histone 13)
- IZUMO2 (IZUMO family member 2)
- TERF2IP (TERF2 interacting protein)
- SYNE2 (spectrin repeat containing nuclear envelope protein 2)
- ADAM20 (ADAM metallopeptidase domain 20)
- BRCA2 (BRCA2 DNA repair associated)
- SMC1B (structural maintenance of chromosomes 1B)
- CATSPERB (catsper channel auxiliary subunit beta)
- MND1 (meiotic nuclear divisions 1)
- ADAM21 (ADAM metallopeptidase domain 21)
- SPO11 (SPO11 initiator of meiotic double strand breaks)
- KCNU1 (potassium calcium-activated channel subfamily U member 1)
- RAD51 (RAD51 recombinase)
- SPAM1 (sperm adhesion molecule 1)
- SYCP2 (synaptonemal complex protein 2)
- ARTN (artemin)
- H2BC26 (H2B clustered histone 26)
- TERF2 (telomeric repeat binding factor 2)
- H2AC14 (H2A clustered histone 14)
- H2AC19 (H2A clustered histone 19)
- IZUMO3 (IZUMO family member 3)
- H2AZ2 (H2A.Z variant histone 2)
- RAD50 (RAD50 double strand break repair protein)
- MSH4 (mutS homolog 4)
- ZP4 (zona pellucida glycoprotein 4)
- PSMC3IP (PSMC3 interacting protein)
- H2BC4 (H2B clustered histone 4)
- RPA3 (replication protein A3)
- ZP3 (zona pellucida glycoprotein 3)
- H2BC3 (H2B clustered histone 3)
- H2BC12L (H2B clustered histone 12 like)
- LMNB1 (lamin B1)
- ZP2 (zona pellucida glycoprotein 2)
- CD9 (CD9 molecule)
- ADAM2 (ADAM metallopeptidase domain 2)
- OVGP1 (oviductal glycoprotein 1)
- H3C7 (H3 clustered histone 7)
- SYCE2 (synaptonemal complex central element protein 2)
- H2BC21 (H2B clustered histone 21)
- H2AJ (H2A.J histone)
- SERPINA2 (serpin family A member 2 (gene/pseudogene))
- BLM (BLM RecQ like helicase)
- TINF2 (TERF1 interacting nuclear factor 2)
- CATSPER4 (cation channel sperm associated 4)
- H2BC11 (H2B clustered histone 11)
- SYCP3 (synaptonemal complex protein 3)
- IZUMO1 (izumo sperm-oocyte fusion 1)
- HID1 (HID1 domain containing)
- MSH5 (mutS homolog 5)
- H3-3B (H3.3 histone B)
- SUN2 (Sad1 and UNC84 domain containing 2)
- B4GALT1 (beta-1,4-galactosyltransferase 1)
- RAD21 (RAD21 cohesin complex component)
- H2AC4 (H2A clustered histone 4)
- HVCN1 (hydrogen voltage gated channel 1)
- H2AC20 (H2A clustered histone 20)
- H2AC7 (H2A clustered histone 7)
- H2BC14 (H2B clustered histone 14)
- H2BC1 (H2B clustered histone 1)
- ACD (ACD shelterin complex subunit and telomerase recruitment factor)
- H2BC12 (H2B clustered histone 12)
- TEX15 (testis expressed 15, meiosis and synapsis associated)
- H2AZ1 (H2A.Z variant histone 1)
- H2BC15 (H2B clustered histone 15)
- TOP3A (DNA topoisomerase III alpha)
- CATSPER2 (cation channel sperm associated 2)
- POT1 (protection of telomeres 1)
- SYCE3 (synaptonemal complex central element protein 3)
- H2BC17 (H2B clustered histone 17)
- POLR1A (RNA polymerase I subunit A)
- ADAM30 (ADAM metallopeptidase domain 30)
- REC8 (REC8 meiotic cohesin complex component)
- CATSPERD (catsper channel auxiliary subunit delta)
- BRCA1 (BRCA1 DNA repair associated)
- CATSPER1 (cation channel sperm associated 1)
- STAG2 (STAG2 cohesin complex component)
- LMNA (lamin A/C)
- H2AX (H2A.X variant histone)
